Organism: Homo sapiens
Source: Harmonizome
Gene-disease associations sourced from curated repositories, GWAS catalogues, animal models and the scientific literature

Parastremmatic Dwarfism: TRPV4
  Parastremmatic dwarfism is a very rare chondrodysplasia characterized by severe dwarfism, kyphoscoliosis, stiffness of large joints and distortion of lower limbs. (Orphanet Rare Disease Ontology, Orphanet_2646)
Endometrioid Adenoma, Borderline Malignancy: CTNNB1
Asbestos Pleurisy: MDK, MSLN
Hypertension Complicated: HMOX1, REN, SERPINA5, VEGFA
Streptococcal Endocarditis: APC
Vasculitis Of Medium Sized Vessel: LAMP2, MBL2, TNF
Methylmalonyl-Coa Epimerase Deficiency: MCEE
Homozygous Protein S Deficiency: PROS1
Impervious Ureter: EPG5
Flexion Contracture-Shoulder: HSPG2, MYH3, PSEN1, TNNT1
Traumatic Spondylopathy: APH1A, IGFBP7, SFPQ
Hematological Abnormality: G6PD
Absence Of Alpha Granules: GFI1B
Lysine Alpha-Ketoglutarate Reductase Deficiency Disease: AASS
Insulin Hypoglycemia: CRH, GH1, IGF1, IGFBP3, PRL
Intestinal Intraepithelial Neoplasia: LPAR2
Desmoplastic Mesothelioma: GATA3
Vaginal Leiomyoma: HMGA2
Deep Penetrating Nevus: ALK, CTNNB1
Diagnosis For Colon: CHGA, KRAS, MKI67, TP53
Congenital Neutropenia, Myelofibrosis, Nephromegaly Syndrome: MPO, VPS45
Epithelial-Myoepithelial Carcinoma: ANO1, SGTA, TP53
Brain Aneurysm: ACSM3, MPO, NCF1, NOS3
Familial Hyperthyroidism: TSHR
Renal Failure, Progressive, With Hypertension: EXT1, UMOD
Nocturnal Myoclonus Syndrome: MEIS1, REM1
Renal Angiomyoadenomatous Tumor: CDC73, MME, VHL
Shortening Of All Phalanges: ANKRD11, SOX9, TRPS1
Short Rib Dysplasia: DYNC2H1, IFT140, IFT80, SMARCAD1, WDR35
Vasopressin Low: AVP

Collection: DisGeNET Gene-Disease Associations
